Increased Body Length (MP:0001257)
Mus musculus, Enrichr library KOMP2 Mouse Phenotypes 2022

Set type: genes associated with a phenotype
Resource: https://www.mousephenotype.org/

Genes (33):
- Acbd5 (acyl-Coenzyme A binding domain containing 5)
- Adprs (ADP-ribosylserine hydrolase)
- Ankrd9 (ankyrin repeat domain 9)
- Arhgap18 (Rho GTPase activating protein 18)
- Dis3l2 (DIS3 like 3'-5' exoribonuclease 2)
- Drg2 (developmentally regulated GTP binding protein 2)
- Ebf4 (early B cell factor 4)
- Ecrg4 (ECRG4 augurin precursor)
- Fahd2a (fumarylacetoacetate hydrolase domain containing 2A)
- Fgfr4 (fibroblast growth factor receptor 4)
- Hltf (helicase-like transcription factor)
- Kdm4b (lysine (K)-specific demethylase 4B)
- Limk2 (LIM domain kinase 2)
- Lingo2 (leucine rich repeat and Ig domain containing 2)
- Lrrc3 (leucine rich repeat containing 3)
- Lta4h (leukotriene A4 hydrolase)
- Med28 (mediator complex subunit 28)
- Mfsd2b (MFSD2 lysolipid transporter B, sphingolipid)
- Mob1a (MOB kinase activator 1A)
- Nhp2 (NHP2 ribonucleoprotein)
- Pnpla1 (patatin-like phospholipase domain containing 1)
- Ppp1r1a (protein phosphatase 1, regulatory inhibitor subunit 1A)
- Prss53 (serine protease 53)
- Rbbp4 (retinoblastoma binding protein 4, chromatin remodeling factor)
- Rnd2 (Rho family GTPase 2)
- Rtbdn (retbindin)
- Snap29 (synaptosomal-associated protein 29)
- Acat2 (acetyl-Coenzyme A acetyltransferase 2)
- Spn (sialophorin)
- Trim8 (tripartite motif-containing 8)
- Trpm6 (transient receptor potential cation channel, subfamily M, member 6)
- Uso1 (USO1 vesicle docking factor)
- Zhx3 (zinc fingers and homeoboxes 3)
